Organism: Danio rerio
Source: Gene Ontology annotations
Aspect: biological process
Evidence codes: IBA biological aspect of ancestor; IDA direct assay; IEA electronic annotation; IGI genetic interaction; IMP mutant phenotype; ISS sequence or structural similarity; NAS non-traceable author statement; TAS traceable author statement

Genes annotated directly (16):
- churc1 (churchill domain containing 1): acts upstream of or within, IMP (part of somitogenesis) PMID:20034103 | involved in, IBA
- cnpy1 (canopy FGF signaling regulator 1): acts upstream of or within, IGI with ZFIN:ZDB-GENO-980202-822, ZFIN:ZDB-MRPHLNO-060315-6 PMID:16488878
- ext2 (exostosin glycosyltransferase 2): acts upstream of or within, IGI with fgf4, ZFIN:ZDB-GENO-980202-1195 PMID:10976049; IGI with fgf4, ZFIN:ZDB-GENO-980202-872 PMID:10976049
- fgf17: involved in, NAS PMID:15196956; IBA
- fgf19: involved in, IEA; IBA
- fgf1a: involved in, ISS; IBA
- fgf8b: involved in, NAS PMID:11091072; IBA
- fgfbp1a: acts upstream of or within, IMP PMID:20396962
- fgfr1a: acts upstream of or within, IDA PMID:15221377; IGI with ZFIN:ZDB-MRPHLNO-060222-1, ZFIN:ZDB-MRPHLNO-100108-1 PMID:26931467 | involved in, IEA; IBA
- fgfr1b: acts upstream of or within, IGI with ZFIN:ZDB-MRPHLNO-060222-1, ZFIN:ZDB-MRPHLNO-100108-1 PMID:26931467 | involved in, IEA; IBA
- fgfr2: involved in, IEA; IBA
- fgfr3: involved in, IEA; IBA
- fgfr4: acts upstream of or within, ISS PMID:8589434 | involved in, TAS (occurs in somite) PMID:25428693; IBA
- gata3 (GATA binding protein 3): involved in, IDA (occurs in telencephalon; occurs in caudal fin) PMID:23168169
- zdhhc16a (zDHHC palmitoyltransferase 16a): acts upstream of or within, IMP (part of forebrain neuron fate commitment) PMID:26663717
- zeb2a (zinc finger E-box binding homeobox 2a): acts upstream of or within, IMP (part of somitogenesis) PMID:20034103

Genes annotated directly: involved in, IBA (6):
- fgf3
- fgf16
- frs2a
- fgf8a
- frs2b
- frs3

GO term: fibroblast growth factor receptor signaling pathway
The series of molecular signals generated as a consequence of a fibroblast growth factor receptor binding to one of its physiological ligands.
Identifier: GO:0008543
Synonyms: FGF receptor signaling pathway; FGF receptor signalling pathway; FGFR signaling pathway; fibroblast growth factor receptor signalling pathway
Parent terms: is a cell surface receptor protein tyrosine kinase signaling pathway; part of cellular response to fibroblast growth factor stimulus
